# positive regulation of Golgi to plasma membrane protein transport

Organism: Rattus norvegicus
Source: Gene Ontology annotations
Aspect: biological process
Evidence codes: IEA electronic annotation; ISO sequence orthology; ISS sequence or structural similarity

Any process that activates or increases the frequency, rate or extent of the transport of proteins from the Golgi to the plasma membrane.

Genes annotated directly (6):
- Acsl3 (acyl-CoA synthetase long-chain family member 3): involved in, ISO
- Anxa13 (annexin A13): involved in, ISO
- Atp2c1 (ATPase secretory pathway Ca2+ transporting 1): involved in, ISS; ISO
- Cln3 (CLN3 lysosomal/endosomal transmembrane protein, battenin): involved in, ISO
- Cnst (consortin, connexin sorting protein): involved in, IEA; ISO
- Rack1 (receptor for activated C kinase 1): involved in, ISS; ISO

Identifier: GO:0042998
Synonyms: up regulation of Golgi to plasma membrane protein transport; up-regulation of Golgi to plasma membrane protein transport; upregulation of Golgi to plasma membrane protein transport
Parent terms: is a regulation of Golgi to plasma membrane protein transport; is a positive regulation of protein transport; is a positive regulation of protein localization to plasma membrane
Regulates: positively regulates Golgi to plasma membrane protein transport
